Organism: Mus musculus
Source: Alliance of Genome Resources disease annotations
Further genes annotated only to more specific terms: 2479
Evidence codes: IEA electronic annotation; TAS traceable author statement

Associated genes (119):
- Dlg4 (discs large MAGUK scaffold protein 4): marker via orthology, IEA based on Dlg4 (Rno)
- Hdac4 (histone deacetylase 4): implicated via orthology, IEA based on HDAC4 (Hsa)
- Kcnma1 (potassium large conductance calcium-activated channel, subfamily M, alpha member 1): implicated via orthology, IEA based on KCNMA1 (Hsa)
- Tph1 (tryptophan hydroxylase 1): marker via orthology, IEA based on Tph1 (Rno)
- Slc12a2 (solute carrier family 12, member 2): implicated via orthology, IEA based on SLC12A2 (Hsa)
- Oprd1 (opioid receptor, delta 1): implicated via orthology, IEA based on OPRD1 (Hsa) | marker via orthology, IEA based on Oprd1 (Rno)
- Ddb1 (damage specific DNA binding protein 1): implicated via orthology, IEA based on DDB1 (Hsa)
- Hace1 (HECT domain and ankyrin repeat containing, E3 ubiquitin protein ligase 1): implicated via orthology, IEA based on HACE1 (Hsa)
- Pnoc (prepronociceptin): marker via orthology, IEA based on Pnoc (Rno)
- Ttc5 (tetratricopeptide repeat domain 5): implicated via orthology, IEA based on TTC5 (Hsa)
- Wdr26 (WD repeat domain 26): implicated via orthology, IEA based on WDR26 (Hsa)
- Stx1a (syntaxin 1A (brain)): implicated, TAS (Stx1a<tm1Tfuj>) PMID:20576034
- Prkar1b (protein kinase, cAMP dependent regulatory, type I beta): implicated via orthology, IEA based on PRKAR1B (Hsa)
- Smg8 (SMG8 nonsense mediated mRNA decay factor): implicated via orthology, IEA based on SMG8 (Hsa)
- Rac3 (Rac family small GTPase 3): implicated via orthology, IEA based on RAC3 (Hsa)
- Nrg1 (neuregulin 1): implicated via orthology, IEA based on Nrg1 (Rno)
- Chd5 (chromodomain helicase DNA binding protein 5): implicated via orthology, IEA based on CHD5 (Hsa)
- Prnp (prion protein): implicated via orthology, IEA based on PRNP (Hsa)
- Yif1b (Yip1 interacting factor homolog B (S. cerevisiae)): implicated via orthology, IEA based on YIF1B (Hsa)
- Creld1 (cysteine-rich with EGF-like domains 1): implicated via orthology, IEA based on CRELD1 (Hsa)
- Syt1 (synaptotagmin I): implicated via orthology, IEA based on SYT1 (Hsa)
- Tdpoz3 (TD and POZ domain containing 3): implicated via orthology, IEA based on SPOP (Hsa)
- Spop (speckle-type BTB/POZ protein): implicated via orthology, IEA based on SPOP (Hsa)
- Kdm5a (lysine demethylase 5A): implicated via orthology, IEA based on KDM5A (Hsa)
- Wdr83os (WD repeat domain 83 opposite strand): implicated via orthology, IEA based on WDR83OS (Hsa)
- Cnr1 (cannabinoid receptor 1): marker via orthology, IEA based on Cnr1 (Rno)
- Zbtb7a (zinc finger and BTB domain containing 7a): implicated via orthology, IEA based on ZBTB7A (Hsa)
- Psmd12 (proteasome (prosome, macropain) 26S subunit, non-ATPase, 12): implicated via orthology, IEA based on PSMD12 (Hsa)
- Mbd5 (methyl-CpG binding domain protein 5): implicated via orthology, IEA based on MBD5 (Hsa)
- Drg1 (developmentally regulated GTP binding protein 1): implicated via orthology, IEA based on DRG1 (Hsa)
- Tdpoz9 (TD and POZ domain containing 9): implicated via orthology, IEA based on SPOP (Hsa)
- Ago2 (argonaute RISC catalytic subunit 2): implicated via orthology, IEA based on AGO2 (Hsa)
- Cntf (ciliary neurotrophic factor): implicated via orthology, IEA based on CNTF (Hsa)
- Otud5 (OTU domain containing 5): implicated via orthology, IEA based on OTUD5 (Hsa)
- Mapk8ip3 (mitogen-activated protein kinase 8 interacting protein 3): implicated via orthology, IEA based on MAPK8IP3 (Hsa)
- Kcnn2 (potassium intermediate/small conductance calcium-activated channel, subfamily N, member 2): implicated via orthology, IEA based on KCNN2 (Hsa)
- Gfap (glial fibrillary acidic protein): marker via orthology, IEA based on Gfap (Rno)
- Drd4 (dopamine receptor D4): implicated via orthology, IEA based on DRD4 (Hsa)
- Erbb4 (erb-b2 receptor tyrosine kinase 4): marker via orthology, IEA based on Erbb4 (Rno)
- Tph2 (tryptophan hydroxylase 2): marker via orthology, IEA based on Tph2 (Rno)
- Spopfm3 (speckle-type BTB/POZ protein family member 3): implicated via orthology, IEA based on SPOP (Hsa)
- Ccdc39 (coiled-coil domain containing 39): implicated via orthology, IEA based on Ccdc39 (Rno)
- Nr3c1 (nuclear receptor subfamily 3, group C, member 1): marker via orthology, IEA based on Nr3c1 (Rno) | implicated via orthology, IEA based on Nr3c1 (Rno)
- Syp (synaptophysin): marker via orthology, IEA based on Syp (Rno)
- Adora1 (adenosine A1 receptor): implicated via orthology, IEA based on Adora1 (Rno)
- Tdpoz8 (TD and POZ domain containing 8): implicated via orthology, IEA based on SPOP (Hsa)
- Comt (catechol-O-methyltransferase): implicated via orthology, IEA based on COMT (Hsa)
- Zmiz1 (zinc finger, MIZ-type containing 1): implicated via orthology, IEA based on ZMIZ1 (Hsa)
- Src (src proto-oncogene, non-receptor tyrosine kinase): marker via orthology, IEA based on Src (Rno)
- Gtpbp2 (GTP binding protein 2): implicated via orthology, IEA based on GTPBP2 (Hsa)
- Tdpoz2 (TD and POZ domain containing 2): implicated via orthology, IEA based on SPOP (Hsa)
- Htr2a (5-hydroxytryptamine (serotonin) receptor 2A): marker via orthology, IEA based on Htr2a (Rno)
- Tyk2 (tyrosine kinase 2): implicated via orthology, IEA based on TYK2 (Hsa)
- Faah (fatty acid amide hydrolase): implicated via orthology, IEA based on Faah (Rno)
- Tceal1 (transcription elongation factor A (SII)-like 1): implicated via orthology, IEA based on TCEAL1 (Hsa)
- Prps1l3 (phosphoribosyl pyrophosphate synthetase 1-like 3): implicated via orthology, IEA based on PRPS1 (Hsa)
- Tmem222 (transmembrane protein 222): implicated via orthology, IEA based on TMEM222 (Hsa)
- Gria4 (glutamate receptor, ionotropic, AMPA4 (alpha 4)): implicated via orthology, IEA based on GRIA4 (Hsa)
- Zfp668 (zinc finger protein 668): implicated via orthology, IEA based on ZNF668 (Hsa)
- Adgrl1 (adhesion G protein-coupled receptor L1): implicated via orthology, IEA based on ADGRL1 (Hsa)
- Mn1 (Mn1 proto-oncogene, transcriptional regulator): implicated via orthology, IEA based on MN1 (Hsa)
- Nr3c2 (nuclear receptor subfamily 3, group C, member 2): marker via orthology, IEA based on Nr3c2 (Rno)
- Tcf20 (transcription factor 20): implicated via orthology, IEA based on TCF20 (Hsa)
- Il6 (interleukin 6): marker via orthology, IEA based on Il6 (Rno)
- En1 (engrailed 1): implicated via orthology, IEA based on EN1 (Hsa)
- Tdpoz5 (TD and POZ domain containing 5): implicated via orthology, IEA based on SPOP (Hsa)
- Rap1gds1 (RAP1, GTP-GDP dissociation stimulator 1): implicated via orthology, IEA based on RAP1GDS1 (Hsa)
- Lmbrd2 (LMBR1 domain containing 2): implicated via orthology, IEA based on LMBRD2 (Hsa)
- Drd1 (dopamine receptor D1): marker via orthology, IEA based on Drd1 (Rno)
- Kmt2e (lysine (K)-specific methyltransferase 2E): implicated via orthology, IEA based on KMT2E (Hsa)
- Cic (capicua transcriptional repressor): implicated, TAS (Cic<tm1c(KOMP)Wtsi>) PMID:28288114
- Pak1 (p21 (RAC1) activated kinase 1): marker via orthology, IEA based on Pak1 (Rno)
- Erbb2 (erb-b2 receptor tyrosine kinase 2): marker via orthology, IEA based on Erbb2 (Rno)
- Dnah8 (dynein, axonemal, heavy chain 8): implicated via orthology, IEA based on DNAH8 (Hsa)
- Ncam1 (neural cell adhesion molecule 1): marker via orthology, IEA based on Ncam1 (Rno)
- Mycbp2 (MYC binding protein 2, E3 ubiquitin protein ligase): implicated via orthology, IEA based on MYCBP2 (Hsa)
- Usp7 (ubiquitin specific peptidase 7): implicated via orthology, IEA based on USP7 (Hsa)
- Nfkbia (nuclear factor of kappa light polypeptide gene enhancer in B cells inhibitor, alpha): marker via orthology, IEA based on Nfkbia (Rno)
- Dhx37 (DEAH-box helicase 37): implicated via orthology, IEA based on DHX37 (Hsa)
- Gnpat (glyceronephosphate O-acyltransferase): implicated, TAS (Gnpat<tm1Just>) PMID:31412538
- Manea (mannosidase, endo-alpha): implicated via orthology, IEA based on MANEA (Hsa)
- Cdc42bpb (CDC42 binding protein kinase beta): implicated via orthology, IEA based on CDC42BPB (Hsa)
- Capn15 (calpain 15): implicated via orthology, IEA based on CAPN15 (Hsa)
- Gria2 (glutamate receptor, ionotropic, AMPA2 (alpha 2)): marker via orthology, IEA based on Gria2 (Rno)
- Plxna1 (plexin A1): implicated via orthology, IEA based on PLXNA1 (Hsa)
- Oprl1 (opioid receptor-like 1): implicated via orthology, IEA based on Oprl1 (Rno)
- Msl2 (MSL complex subunit 2): implicated via orthology, IEA based on MSL2 (Hsa)
- Zfp526 (zinc finger protein 526): implicated via orthology, IEA based on ZNF526 (Hsa)
- Crhr1 (corticotropin releasing hormone receptor 1): marker via orthology, IEA based on Crhr1 (Rno)
- Tnf (tumor necrosis factor): marker via orthology, IEA based on Tnf (Rno)
- Trappc10 (trafficking protein particle complex 10): implicated via orthology, IEA based on TRAPPC10 (Hsa)
- Tdpoz4 (TD and POZ domain containing 4): implicated via orthology, IEA based on SPOP (Hsa)
- Oprm1 (opioid receptor, mu 1): marker via orthology, IEA based on Oprm1 (Rno)
- Cntnap2 (contactin associated protein-like 2): implicated via orthology, IEA based on CNTNAP2 (Hsa)
- Prps1 (phosphoribosyl pyrophosphate synthetase 1): implicated via orthology, IEA based on PRPS1 (Hsa)
- Polr2a (polymerase (RNA) II (DNA directed) polypeptide A): implicated via orthology, IEA based on POLR2A (Hsa)
- Pomc (pro-opiomelanocortin-alpha): implicated via orthology, IEA based on POMC (Hsa) | marker via orthology, IEA based on Pomc (Rno)
- Ubap2l (ubiquitin-associated protein 2-like): implicated via orthology, IEA based on UBAP2L (Hsa)
- Ice2 (interactor of little elongation complex ELL subunit 2): implicated via orthology, IEA based on ICE2 (Hsa)
- Ap1g1 (adaptor protein complex AP-1, gamma 1 subunit): implicated via orthology, IEA based on AP1G1 (Hsa)
- Drd2 (dopamine receptor D2): marker via orthology, IEA based on Drd2 (Rno)
- Esam (endothelial cell-specific adhesion molecule): implicated via orthology, IEA based on ESAM (Hsa)
- Fra10ac1 (FRA10A associated CGG repeat 1): implicated via orthology, IEA based on FRA10AC1 (Hsa)
- Spopfm2 (speckle-type BTB/POZ protein family member 2): implicated via orthology, IEA based on SPOP (Hsa)
- Oprk1 (opioid receptor, kappa 1): marker via orthology, IEA based on Oprk1 (Rno)
- Nos3 (nitric oxide synthase 3, endothelial cell): implicated via orthology, IEA based on NOS3 (Hsa)
- Adcy5 (adenylate cyclase 5): implicated via orthology, IEA based on ADCY5 (Hsa)
- Zswim6 (zinc finger SWIM-type containing 6): implicated via orthology, IEA based on ZSWIM6 (Hsa)
- Tdpoz6 (TD and POZ domain containing 6): implicated via orthology, IEA based on SPOP (Hsa)
- Tdpoz1 (TD and POZ domain containing 1): implicated via orthology, IEA based on SPOP (Hsa)
- Acbd6 (acyl-Coenzyme A binding domain containing 6): implicated via orthology, IEA based on ACBD6 (Hsa)
- Ncapg2 (non-SMC condensin II complex, subunit G2): implicated via orthology, IEA based on NCAPG2 (Hsa)
- Srcap (Snf2-related CREBBP activator protein): implicated via orthology, IEA based on SRCAP (Hsa)
- Snrnp70 (small nuclear ribonucleoprotein 70 (U1)): implicated via orthology, IEA based on SNRNP70 (Hsa)
- Ankrd17 (ankyrin repeat domain 17): implicated via orthology, IEA based on ANKRD17 (Hsa)
- Ngf (nerve growth factor): marker via orthology, IEA based on Ngf (Rno)
- Gnb2 (guanine nucleotide binding protein (G protein), beta 2): implicated via orthology, IEA based on GNB2 (Hsa)
- Nono (non-POU-domain-containing, octamer binding protein): implicated via orthology, IEA based on NONO (Hsa)
- Htt (huntingtin): implicated via orthology, IEA based on HTT (Hsa)

Disease: disease of mental health
A disease that involves a psychological or behavioral pattern generally associated with subjective distress or disability that occurs in an individual, and which are not a part of normal development or culture.
Identifier: DOID:150
Synonyms: behavior disorders; Mental Disorder; mental disorders; Psychiatric Diagnosis; severe mental disorder; severe mental disorders
Parent terms: is a brain disease
Child terms with annotated genes: developmental disorder of mental health (1292); sexual health disorder (2); impulse control disorder (8); personality disorder (9); cognitive disorder (1019); substance-related disorder (752); somatoform disorder (8); sleep disorder (140); eating disorder (11); Schizophrenia Spectrum and Other Psychotic Disorders (285); Neurodevelopmental Disorders (1298); Trauma and Stressor Related Disorders (21); Motor Disorders (1)
